# Ovarian Neoplasms

Organism: Mus musculus
Source: miEAA, miRWalk Diseases mature

microRNAs (2):
- mmu-miR-200c-3p
- mmu-miR-155-5p
